pseudohypoaldosteronism
Mus musculus, Alliance of Genome Resources disease annotations

A heterogeneous group of disorders characterized by renal electrolyte transport dysfunctions. Congenital forms are rare autosomal disorders characterized by neonatal hypertension, HYPERKALEMIA, increased RENIN activity and ALDOSTERONE concentration. The Type I features HYPERKALEMIA with sodium wasting; Type II, HYPERKALEMIA without sodium wasting. Pseudohypoaldosteronism can be the result of a defective renal electrolyte transport protein or acquired after KIDNEY TRANSPLANTATION.

Identifier: DOID:4479
Synonyms: familial hyperpotassemia and hypertension; Familial Hypertensive Hyperkalemia; Familial Hypertensive Hyperkalemias; Pseudohypoaldosteronisms
Parent terms: is a renal tubular transport disease
Child terms with annotated genes: autosomal recessive pseudohypoaldosteronism type 1 (2); autosomal dominant pseudohypoaldosteronism type 1 (1)
Evidence codes: IEA electronic annotation; TAS traceable author statement

Associated genes (11):
- Wnk4 (WNK lysine deficient protein kinase 4): implicated, TAS (Wnk4<em1Cjc>) PMID:30765526 | implicated via orthology, IEA based on WNK4 (Hsa), Wnk (Dme), wnk-1 (Cel)
- Scnn1a (sodium channel, nonvoltage-gated 1 alpha): implicated via orthology, IEA based on SCNN1A (Hsa)
- Klhl3 (kelch-like 3): implicated, TAS (Klhl3<tm2.1Esoh>) PMID:28052936; TAS (Klhl3<tm1.1Slin>) PMID:30148674; TAS (Klhl3<tm1.1Esoh>) PMID:24821705 | implicated via orthology, IEA based on KLHL3 (Hsa)
- Scnn1g (sodium channel, nonvoltage-gated 1 gamma): implicated via orthology, IEA based on SCNN1G (Hsa)
- Stk39 (serine/threonine kinase 39): implicated, TAS (Stk39<tm1Pawe>) PMID:28442491
- Wnk2 (WNK lysine deficient protein kinase 2): implicated via orthology, IEA based on Wnk (Dme), wnk-1 (Cel)
- Cul3 (cullin 3): implicated via orthology, IEA based on CUL3 (Hsa)
- Scnn1b (sodium channel, nonvoltage-gated 1 beta): implicated via orthology, IEA based on SCNN1B (Hsa)
- Wnk1 (WNK lysine deficient protein kinase 1): implicated via orthology, IEA based on WNK1 (Hsa), Wnk (Dme), wnk-1 (Cel)
- Wnk3 (WNK lysine deficient protein kinase 3): implicated via orthology, IEA based on Wnk (Dme), wnk-1 (Cel)
- Nr3c2 (nuclear receptor subfamily 3, group C, member 2): implicated via orthology, IEA based on NR3C2 (Hsa)

Shown not to apply (1):
- Cul3 : not implicated, TAS (Cul3<tm1Suc>) PMID:26490675; TAS (Cul3<tm2Suc>) PMID:26490675
